Organism: Homo sapiens
Source: miEAA, miRTarBase mature

microRNAs (3):
hsa-miR-124-3p, hsa-miR-20a-5p, hsa-miR-93-5p

microRNA set: RFC3
